# PPDPF

Organism: Homo sapiens
Source: miEAA, miRTarBase mature

microRNAs (10):
- hsa-miR-4480
- hsa-miR-744-5p
- hsa-miR-483-5p
- hsa-miR-197-3p
- hsa-miR-1303
- hsa-miR-6832-5p
- hsa-miR-192-3p
- hsa-miR-193b-5p
- hsa-miR-4776-3p
- hsa-miR-1282
